GO term: RNA polymerase core enzyme binding
Species: Dictyostelium discoideum
Database: Gene Ontology annotations
Description: Binding to an RNA polymerase core enzyme, containing a specific subunit composition defined as the core enzyme.
Identifier: GO:0043175
Parent terms: is a RNA polymerase binding
Child terms with annotated genes: RNA polymerase II complex binding (14); RNA polymerase III core binding (1)
Aspect: molecular function
Evidence codes: IEA electronic annotation

Genes annotated directly (1):
- DDB_G0275113 (hypothetical protein): enables, IEA

Further genes annotated to more specific terms (15):
- gtf2e2 (transcription initiation factor IIE subunit beta)
- paf1 (RNA polymerase II-associated factor 1)
- cdc73 (RNA polymerase II complex component)
- gtf2b (transcription initiation factor IIB)
- DDB_G0269460 (hypothetical protein)
- elof1 (elongation factor 1)
- maf1 (repressor of RNA polymerase III transcription)
- DDB_G0286523 (hypothetical protein)
- med11 (hypothetical protein)
- gtf2f1 (transcription initiation factor IIF subunit alpha)
- ctr9 (RNA polymerase II complex component)
- leo1 (RNA polymerase II complex component)
- spt4 (transcription initiation factor Spt4)
- pcf11 (ENTH domain-containing protein)
- rmp (RNA polymerase II subunit 5-mediating protein)
